# GO0022417 protein maturation by protein folding

Organism: Homo sapiens
Source: miEAA, miRWalk GO mature

microRNAs (16):
hsa-miR-375-3p, hsa-miR-26b-5p, hsa-miR-124-3p, hsa-miR-505-5p, hsa-miR-7-5p, hsa-miR-122-5p, hsa-miR-149-5p, hsa-miR-24-3p, hsa-miR-103a-3p, hsa-miR-218-5p, hsa-miR-16-5p, hsa-miR-423-3p, hsa-miR-1-3p, hsa-miR-92a-3p, hsa-miR-21-5p, hsa-miR-320a-3p
